Organism: Homo sapiens
Source: Rat Genome Database disease ontology annotations
Evidence codes: ISO sequence orthology

Genes annotated directly (1):
- IRAK3 (interleukin 1 receptor associated kinase 3): ISO PMID:26022073

Disease: Porcine Postweaning Multisystemic Wasting Syndrome
A worldwide emerging disease of weaned piglets first recognized in swine herds in western Canada in 1997. This syndrome is characterized by progressive weight loss, rapid (tachypnea) and difficult (dyspnea) breathing, and yellowing of skin. PMWS is caused by PORCINE CIRCOVIRUS infection, specifically type 2 or PCV-2.
Identifier: DOID:9002827
Synonyms: postweaning multisystemic wasting syndrome
Parent terms: is a syndrome; is a Swine Diseases; is a Circoviridae Infections
